Organism: Homo sapiens
Source: Harmonizome dataset Pathway Commons Protein-Protein Interactions
Set type: interacting protein
Association: protein-protein associations from low-throughput or high-throughput protein-protein interaction data
Measurement: association by data aggregation

Genes (2):
KCND2, PHB1

Set: DPP6
dipeptidyl-peptidase 6. This gene encodes a single-pass type II membrane protein that is a member of the peptidase S9B family of serine proteases. This protein has no detectable protease activity, most likely due to the absence of the conserved serine residue normally present in the catalytic domain of serine proteases. However, it does bind specific voltage-gated potassium channels and alters their expression and biophysical properties. Variations in this gene may be associated with susceptibility to amyotrophic lateral sclerosis and with idiopathic ventricular fibrillation. Alternative splicing results in multiple transcript variants. [provided by RefSeq, Mar 2014] (NCBI Entrez Gene Database, 1804)
Link: http://www.ncbi.nlm.nih.gov/gene/1804
